BMI1-19503595-MEFC-mouse
Mus musculus (genes given as human orthologs), Harmonizome dataset ChEA Transcription Factor Binding Site Profiles

Study: PMID:19503595
Set type: transcription factor binding site profile
Association: gene-transcription factor binding site profile associations from low-throughput or high-throughput transcription factor functional studies
Measurement: association by data aggregation

Genes (615):
TMEM138, AP1S1, DNAJB6, INPP5B, CEBPA, UCN3, PKP3, PDE6G, ANGPTL1, GALNT6, AIMP2, RHPN2, PREB, HIF3A, MUC6, CHKA, TAP2, CTDP1, H4C14, SCN9A, ARHGAP21, SCN10A, ACER1, SLC16A14, FANCF,
RAB5A, CARD9, CLN6, TWF1, GPR18, SLC35D2, LKAAEAR1, SLC50A1, FBXO41, IPO7, KCNA3, PKP1, BORCS7, HOXA5, PTPRR, BNIPL, CLEC3B, SP6, E2F4, PLEKHA6, SPSB4, GPN1, ANXA8, NSG1, TNFRSF8,
BRSK2, LGI4, IARS1, NFE2L3, LBR, SNCB, TRAF3, RGS20, CD1D, PHETA1, AMPH, ARRDC1, STPG2, HUNK, SLC49A3, RFWD3, RNF112, NSUN5, PRKCH, ADAP2, DNAH9, PLXNA1, GCFC2, DNAAF2, ADGRA1,
CD320, RAPGEF2, KCNJ8, INSR, POLM, SLC22A5, IL13, SELENOW, CBLC, FGF6, ASPA, DDRGK1, SHBG, IFT27, MRPL19, CELA3A, CACNG3, HAMP, CLCNKA, SLC39A11, MEX3D, UBA6, MECOM, SMPD1, RTP1,
NXNL1, SLC25A12, SLC25A26, RNF5, PABIR1, GPR183, EPS8L3, XKR8, CLDN9, CHRM1, IER5, EIF3A, THRAP3, ZNF106, KIAA0753, P2RX7, UBAC1, NSMF, CCDC157, GLRX, QPCT, RAB17, ARG1, VWA1, JAK3,
ETNK2, SLC35F3, AMMECR1L, CNOT12, MYH6, POLR3A, EPHA10, BFAR, UBE2E3, WLS, LRRC32, SPEM1, TNFSF14, KHDRBS1, APEH, SNORD35B, PTH, CXCL14, MMGT1, MFSD8, SHPRH, VPS13C, GPRIN1, CLDN11, COX8BP,
TLR9, MYL3, GFOD2, SYNE4, ATXN1L, NOXO1, EIF3F, CEACAM16, PTPRT, LRRC34, RHOV, SLC17A8, CUEDC2, NDUFA8, UTP18, CAPN5, STAT2, ZNF518B, FGF23, SERINC3, BPIFA1, RGL3, MB, MESP1, PSAP,
SH2D2A, GLTPD2, CDK6, SMIM24, TRPC3, ZNF777, DHX38, ANKS3, CCK, PHYHD1, MYO1F, BNIP3L, B2M, TP53INP2, CBL, AOAH, DISC1, HPCAL4, SPATA7, CA7, PMAIP1, MNX1, QTGAL, RORC, WNT16,
SOX4, BST1, LMO1, CCL11, ANO7, STX5, TP73, PAPOLB, ANGPT4, GPAM, NAGA, GLYCTK, GATA2, STEAP2, SLC19A2, PKD1L2, KRAS, FABP12, PIGN, TMED1, NR1H5P, PWP2, PENK, FANCM, CACNG4,
H1-2, PRSS8, ENTPD2, AGTR1, KRT75, RGS1, TNN, FBLIM1, GHRL, SEC11A, CCSAP, ABAT, A2M, SERPINE2, RILP, RBFA, FGF17, TM6SF1, CD3G, PXK, ANKRD50, EIF2S2, ATP1B2, EPHA5, ZNF446,
GLMN, IGF2R, RD3, ANTXRL, RAB30, CHAC1, NADK, PDE9A, RGS5, ANAPC7, SEPHS2, DAB1, OMP, NFKBIB, RUSC1, SV2A, TMUB1, LRRTM3, EYA2, HIVEP2, UCP2, TRIO, RPS7, SACK1G, CHMP4C,
DENND4B, SMPD2, MRPL37, COLGALT2, AKNA, NDUFV3, UBE3D, H3C6, COLEC11, PHPT1, DNAJB5, DELE1, MORC3, LARGE2, ACTR8, SIVA1, FLNA, CDX1, ETF1, SSTR3, REM1, XPA, KLHL21, ZNF672, SLC16A9,
METAP1, PERP, GAS2L2, DDX19A, ZNF287, ITGA3, HAPLN3, SYT14, ZHX1, ZDHHC12, PLEKHG4, QRICH2, CAMK2A, GRAMD2A, CHIA, COA3, ZUP1, FHIP1B, MGP, APOD, CYP11B2, DNAAF5, PCDHGA7, GPR84, INSM2,
KRT72, TIPRL, ESRRB, LRRN4, TRIP6, DCAF8, SEC14L3, RIPPLY3, CLDN12, HOXD4, CLEC3A, ARHGAP29, PHYKPL, NXF1, CMA1, MACF1, SPSB1, MEST, SCG3, PAGR1, SPN, VCAN, FIBIN, ALOX12, SLC25A28,
TEDC2, TMEM132D, OR4N5, MRPL4, FGF13, RPS29, CAVIN1, CYB5A, PIK3CG, ANO9, SACK1A, CEP131, RYR2, HOXA10, CORO2B, NCOA5, DAAM2, LAP3, FAM209B, TMEM239, H2AJ, CARD14, CD177, ARHGAP27, KCTD1,
RAB20, PRSS33, NAP1L5, TTC27, FAM187B, ALDH1L2, CPT1A, MLLT6, TAOK3, ARF4, LFNG, GMFB, TMEM63C, BOLA1, NLRC3, ZC3HAV1L, ATP6V0E2, AMDHD2, FAH, KRT27, COG3, OR5W2, GSTP1, EXOSC4, SCG5,
DRC2, SEC22A, ZSWIM1, CD68, SLC10A1, DPEP2, PROM2, MRGPRE, CFAP52, NSRP1, ANKRD23, PLCG2, NUB1, DLK1, MSLNL, HSD17B2, CRYBB2, POU3F2, DHX9, NOS3, MRPS15, IVNS1ABP, BARHL2, ING1, ATP10D,
ZNF12, COQ5, OOSP1, LENEP, CLCN1, MEIG1, SLC6A5, H2AC21, PI15, ACAP3, GNPDA1, TMED8, OR5AN1, SFRP2, WDR72, FAM53C, FRMPD1, EBF2, ASPDH, ZP2, DDT, DCST1, FKTN, RAP1GAP, TMEM50A,
CAT, CRYBB1, SLC7A3, ARIH2, FAM241B, FANCL, GOLIM4, AK2, KRT8, DPYSL4, RAX, PLA2G4D, DCXR, LIMK1, MOXD2P, CTTN, PMF1, NEURL3, GABRB3, DGAT2, PDE11A, RPS21, ADAP1, SULT1A1, PRAG1,
CAPNS1, MKNK2, SPIRE1, SALL1, DNAJA3, RPS5, PCDH12, CAPSL, TMT1A, RBM43, ADAM3A, SDHAF2, CHMP1A, CHMP2A, GSTM2, MMP14, TCF21, SBF1, MYO5C, NIPAL3, LTK, SLC30A5, LAMB3, CCDC8, CCDC60,
SLC31A2, KCNG1, CCL1, POLE3, SEMA3G, COL9A1, INTS8, SCP2D1, KRT71, FZD4, CCKAR, SLC46A2, DDX49, JAKMIP1, LTF, MUL1, TMEM229B, FOXD2, PLEK2, RGS2, SLC23A1, PRSS55, P2RX1, TMPRSS5, CCDC28A,
SLC13A4, NPEPPS, SIPA1L3, FOXN2, KAZALD1, ETV3, BCL6B, MPPED1, GATA3, MLC1, CCDC177, FLG2, FGF22, GPD1, ESM1, PANX2, RPL36, PDCL2, MCM5, IL27, CIMAP1C, CBLN4, AKAP12, NKX2-8, LY6D,
RNASEH2C, CXXC4, KRT86, PLPPR1, IL9R, BLZF1, OR6P1, TMED9, GPR162, FGF9, TIMM13, INO80D, ARPC3, PSRC1, NOLC1, WHR1, DHRS9, ITGAM, SERTAD3, UPB1, XCL1, LRRC17, MICALL2, FMO1, NFU1,
WDR12, ASAH2, B4GALNT1, SACK1E, TMEM42, NUCKS1, PYCARD, CHST8, DYNLT3, NXN, TPM4, KLF9, CDK2, TELO2, CLDN19, HK2, PRRC1, COX6A2, NOP16, CD300E, TFAP2A, UPK3B, LSR, SERHL, HHEX,
IPO13, IFNA4, HPD, SLC22A3, ZIC1, GFPT1, CAMK1G, PUM3, F2RL1, RPRM, TIPIN, RAP1GAP2, QSER1, LAD1, LPXN
